KLHDC3
Homo sapiens, Enrichr library BioPlex 2017

Set type: proteins that physically interact with the named protein or belong to its complex
Resource: http://bioplex.hms.harvard.edu/

Genes (40):
- EAF1 (ELL associated factor 1)
- USP10 (ubiquitin specific peptidase 10)
- AFDN (afadin, adherens junction formation factor)
- IKZF1 (IKAROS family zinc finger 1)
- NUDCD3 (NudC domain containing 3)
- BRAP (BRCA1 associated protein)
- COPS2 (COP9 signalosome subunit 2)
- RPP25L (ribonuclease P/MRP subunit p25 like)
- HMCES (5-hydroxymethylcytosine binding, ES cell specific)
- G3BP2 (G3BP stress granule assembly factor 2)
- FOXK1 (forkhead box K1)
- LCOR (ligand dependent nuclear receptor corepressor)
- LUZP1 (leucine zipper protein 1)
- DPYSL4 (dihydropyrimidinase like 4)
- POP7 (POP7 ribonuclease P/MRP subunit)
- COPS6 (COP9 signalosome subunit 6)
- WDR55 (WD repeat domain 55)
- CUL2 (cullin 2)
- CRTAC1 (cartilage acidic protein 1)
- ARIH1 (ariadne RBR E3 ubiquitin protein ligase 1)
- TBL1X (transducin beta like 1 X-linked)
- PIP5K1A (phosphatidylinositol-4-phosphate 5-kinase type 1 alpha)
- MOCS1 (molybdenum cofactor synthesis 1)
- DPYSL2 (dihydropyrimidinase like 2)
- MISP (mitotic spindle positioning)
- FBXL5 (F-box and leucine rich repeat protein 5)
- GLMN (glomulin)
- CDH19 (cadherin 19)
- TSPYL4 (TSPY like 4)
- CUL5 (cullin 5)
- RPS6KA4 (ribosomal protein S6 kinase A4)
- EIF4ENIF1 (eukaryotic translation initiation factor 4E nuclear import factor 1)
- DPYSL5 (dihydropyrimidinase like 5)
- ELOC (elongin C)
- RAD18 (RAD18 E3 ubiquitin protein ligase)
- CLASP2 (cytoplasmic linker associated protein 2)
- SKAP1 (src kinase associated phosphoprotein 1)
- RPL15 (ribosomal protein L15)
- DAPK3 (death associated protein kinase 3)
- SYMPK (symplekin scaffold protein)
